# EZH2 (enhancer of zeste 2 polycomb repressive complex 2 subunit) (part 6 of 9)

Organism: Homo sapiens
Source: GTRD 20.06
Method: at least one ChIP-seq meta-cluster of the factor in the promoter, -1000 to +100 bp from the transcription start site

Bound genes, continued:
ENSG00000219891, NT5M, IER5L, TKT, AC069213.1, TMEM169, AC004832.4, RNA5SP113, LAMA5, DBI, LINC02024, C6orf62, AC023300.1, SOX2, ENSG00000206120, LNCMB2, ATP5PBP4, ZNF683, MIR4266, EIF5B, ENSG00000267472, SLC9A3, ENSG00000236172, C1orf94, TYW3,
ENSG00000260340, H3C4, PDK2, TAX1BP1-AS1, RNF38, H2BC11, DNALI1, LINC02509, ENSG00000255331, DGAT2, LINC00635, KCNH8, LINC02032, MADCAM1, GORAB, AC098859.2, HINT1, MIR3193, MEGF10, NUDT9, ENSG00000244281, TRBV12-1, ZAR1, PLA2G4E, ADGRG2,
TRAJ46, NIPA2, AC018693.1, PUS7L, ENSG00000224550, NUDT14, TRPC5, SLC35A2, ENSG00000226301, PTK2B, MPST, PRKCZ, ENSG00000224936, ENSG00000243287, MPHOSPH8, ENSG00000271119, AL133260.2, LINC02363, CYP4F11, IGHG1, PXN, MAP2, SIGLEC7, BACC1, MIR3167,
VWDE, RNU7-164P, GTF2IP12, MIXL1, SRSF5, FGF14, SYT10, ENSG00000260549, HSD11B1L, IFI27, CHRDL1, BEND4, NRAS, AL592430.1, AL162400.1, RFNG, RPL3L, LY6K, CDC50A, ENSG00000228209, KLRC4, ENSG00000272710, TBC1D22A, ZBBX, RNPEPL1,
PCDHAC2, AC025754.1, FRAS1, ENSG00000269145, RNU6-1228P, AL133371.1, TRAJ44, MYB, PRRT1, MIR100HG, MEIKIN, PHIP, ENSG00000251730, EDN2, AZU1, HSP90AA1, TMEM183AP1, ENSG00000227236, MYO1E, SFXN1, KIF1A, CATSPERT, PPP1R13B, ENSG00000224082, FUCA1,
LINC01280, ENSG00000275589, KCNH6, ENSG00000177770, RGS7, SNRNP48, RNU6-951P, GOLGA7B, KLF5, TGIF1, DLX2-DT, ATP13A1, MIR26A1, UIMC1, DTL, RAN, AC113192.3, ENSG00000233730, MIR124-2HG, NGFR-AS1, ENSG00000270929, ENSG00000236834, AC098820.3, GLIS2, AC104791.1,
SRPK2P1, ENSG00000281641, SSB, ORC6, GSR, PRRG2, MAST2, MAPDA, MIR202HG, AFAP1, ENSG00000244301, ENSG00000278802, ATP6V1B1-AS1, IER2, ATL2, ENSG00000234491, ENSG00000271654, ENSG00000279869, SLC25A48-AS1, TWF1, AC022898.2, CRYGN, FAAH, COLCA1, RNU7-27P,
SDAD1P4, ENSG00000226441, ITGAX, SMYD5, RPL5P9, H2AX, GRAMD1B, PURA, RPL17P9, DIP2C, ELMOD1, LOC124903372, LINC01414, LOC124900410, TMEM252-DT, ENSG00000229785, DPYD-AS1, ENSG00000279755, LDAH, BTG2-DT, AC116609.2, SNORD43, TTYH1, RNVU1-17, RPN1,
Z82249.1, RN7SKP227, GARIN5A, LOC101927993, AC096631.1, ACOXL-AS1, ADGRB1, NOTCH1, AC069222.1, AL139254.1, SEC22C, LIN7B, PRODH2, C1QTNF6, ENSG00000255254, LYRM9, RNU1-31P, AGO2, TMEM275, FAM230I, AC233263.6, AL031658.2, ENSG00000256514, ATP1B2, ENSG00000225511,
LRRCC1, LOC100420514, USP22, AK3P3, YBX2, DNAJA4, POLR2H, COL22A1, UGP2, DLGAP1-AS5, ENSG00000230337, ENSG00000225069, ENSG00000244381, SDF2L1, ENSG00000274430, SOX12, AMPD2, AC106874.1, DPY19L1, LRRFIP1, MMD2, BIK, TFAP2C, CCDC77, FSCN2,
TRIP6, PPIL6, BLZF1, CHD6, SLC25A25, RPL36, SAP18P3, AC096649.1, CX3CL1, LOC101927702, OVCA2, PHGDH, TIPE3, KIF9, LINC03146, TRBJ2-1, ADORA2A, PCCB, ENSG00000271302, CBLN2, QRICH2, ENSG00000232603, MCCC2, TRAF1, GAPDH,
ENSG00000258785, ENSG00000231328, MYOC, TRIM7, ENSG00000254314, HAPLN3, EPB42, CHCHD4P1, ENSG00000246250, DPT, CDC27, ENSG00000235493, RNU6-1246P, TRAV5, ENSG00000259319, CATSPERB, ADAMTS5, MTATP6P24, VTCN1, ENSG00000237363, EMILIN1, CCN2, FTH1P10, AC090164.2, COL20A1,
PYDC2, LATS1, ENSG00000230525, MAP6, ENSG00000235422, UGGT2, RNU4-88P, MYO9A, CDCA7L, LINC02990, BUD31, LOC101928894, RNA5S12, TENM3, RNU7-197P, ENSG00000257426, AC010745.2, GCOM1, ENSG00000246448, RNU6-178P, RN7SKP153, RPL23AP34, SPMIP5, TMEM220-AS1, CTDP1,
TMPRSS6, ENSG00000242687, AC005154.4, MANBA, LOC124900198, DSE, SIL1, RNU6-7, AL358472.3, ENSG00000215483, AC103808.6, ENSG00000280378, AL133353.1, ENSG00000184115, LOXL3, BDKRB1, PRKD3, ENSG00000124593, SH3RF2, AL513128.1, NF1P8, LOC101927344, ENSG00000270069, OR6K1P, LOC100422020,
S100A9, SEMA4D, DDX31, LOC107986277, TRERF1, AP002358.1, RGS19, ENSG00000226133, AL160408.2, ASAH1, COPS4, LINC02057, CFAP97, ENSG00000234441, ADSS1, BCS1L, RNVU1-4, ENSG00000251461, ZNF691, LETR1, ENSG00000234177, ENTPD8, IGKJ2, LINC01022, ENSG00000233996,
ENSG00000177447, ACCS, ZNF706, RASSF5, ENSG00000222386, AK6, TRAJ29, SNRPE, GCHFR, TCF19, FBXO3, SGO1, ENSG00000218672, AL023581.1, TRGJP, ARK2N, AKR1A1, C17orf58, MIR129-1, KLK10, DEFA7P, IGHV3-79, CROT, MAP3K20, CLUHP3,
TSHZ3, ENSG00000250986, APBB1IP, AC012055.1, BIRC3, OR7E110P, OR7E121P, NOSTRIN, TRPM8, LOC102723878, LOC124904580, CCSER1, PTCSC3, MIR4492, LINC00165, SMO, ASB1, GLI1, KCNA4, EPPK1, LINC01513, DNAJC3-DT, UMODL1, ENSG00000243995, ENSG00000273345,
PIGH, ENSG00000229386, ENSG00000250331, ENSG00000248156, ENSG00000240524, AC009154.1, EIF5A, TMPRSS3, LOC124900304, WNT4, SHISA8, ENSG00000249069, DMAP1, DTX2P1-UPK3BP1-PMS2P11, INPP5B, TSPOAP1, AC009570.1, AC004771.3, TMEM62, SAMD12, ENSG00000230024, SACK1B, COL18A1-AS1, RPSAP74, SRSF3,
AL353803.5, IRX6, MCF2L, ARFIP1, RHPN2, ENSG00000241532, DDX47, GNAT3, LINC01376, HMX2, CLIC5, ATP13A5, GRAMD2B, CCDC102A, ENSG00000236480, MBLAC1, DCAF10, RNPC3, FKBP1B, ENSG00000280282, ADGRA3, DDX28, PDCD6IPP2, AGAP2, MIR663B,
SRSF9, ENSG00000229609, ENSG00000271267, ENSG00000235280, GFRA1, GPHRA, CCDC127, B3GLCT, ENSG00000281273, STRIP1, LDHC, LSP1, MYL12B, RFC4, FGF8, PIEZO1, ENSG00000227773, ZNF516-AS1, TLCD5, ENSG00000243440, ENSG00000231445, FRRS1L, ENSG00000265179, TSPAN11, STIL,
NTRK2, PARK7, RN7SL657P, GPRIN3, STON2, CPT1C, GRM1, AC008738.5, MIR4290, USP24, RPL6P31, EIPR1, IQCF1, PFKP-DT, ENSG00000227055, CTXN2, PDLIM4, RNU105C, ZMPSTE24, FOXJ1, RPS6KA2, ENSG00000185168, LOC100419668, PPBPP2, SOX3,
MIR1289-2, TCF7L1, NEK6, RNA5SP532, AC022146.2, MTURN, TRIM54, ENSG00000263082, ENSG00000279976, PDZK1P1, TMF1, ENSG00000254966, IFI44, ENSG00000203363, TVP23CP3, TXNRD2, MYO1D-DT, CRACD, AC104151.1, ENSG00000253707, GLIS3, RAB11FIP4, ENSG00000273179, RFPL4AP5, ENSG00000229559,
LOXL1-AS1, HEBP1, ENSG00000239263, ENSG00000233410, LINC01913, RFX7, ENSG00000255093, MNS1, TDRKH, LINC02118, AL161785.2, PDSS1, ENSG00000258633, MAST1, ENSG00000279398, SYCE1, BCL2L2, RABL6, RN7SKP24, SPRR2F, ENSG00000231675, ENSG00000275585, ALS2CL, MIR4477A, ENSG00000274212,
COXFA4, PLEKHF1, DCDC2, ENSG00000272205, GPN2, SLC29A2, WDR87BP, BFAR, SLC46A1, OTX2P2, CDH8, DLG1, ENSG00000249140, FAM222A, FGF22, LINC01756, RINT1, SH2D3C, LRRC74B, ENSG00000230434, GNL3, RNA5SP171, NRG4, Z97205.2, AC116021.1,
ACOX3, ENSG00000226054, BCORL1, AL162412.1, TMEM270, RPL31P11, MED25, ACYP1, ZNRF4, MPV17L2P1, EMX1, ENSG00000213959, ENSG00000279305, ENSG00000270287, LOC402192, SLC5A11, AC114954.1, NCBP1, ENSG00000258677, AP001065.2, C5orf52, RNA5SP492, FLNA, CLDN12, Z82202.1,
ALKBH7, RNU6-1089P, PCM1, MTNR1B, POLR2I, KLK8, LFNG, ENSG00000234076, ENSG00000167774, SPINK5, ENSG00000257303, HOXA13, ZYG11B, HDGFL2, DHRS13, NEK2, ENSG00000244573, ENSG00000250877, AC005597.1, ENSG00000235361, RPL41, AL645608.4, ATG16L1, NBPF3, SRC,
BSX, BPNT1, EMC10, ENSG00000277752, LINC02355, ARFGEF3, UBA52, AC091965.4, ENSG00000216523, ENSG00000253549, BMAL1, GSG1L, WNT5B, LOC105372424, AC021491.3, ATP5MK, LINC00941, AGTR1, C22orf39, YAP1, ENSG00000232518, KRT8P21, OR4K6P, COMP, ENSG00000258072,
AGT, TCP11, SNORA47, AC135050.4, AC036222.1, GPATCH2L, KLF10, LINC02226, ZNF488, SLC25A6P4, ENSG00000258568, LINC01961, KLK13, RAB4A, RND2, HNRNPC, SPRYD7, CTRB1, PCDHGC4, ANKRD12, GCFC2, LINC01728, MKNK1, IGHVII-28-1, LIME1,
SHISA7, E2F5, FHOD1, ENSG00000280893, AL844908.2, ENSG00000230322, ST8SIA3, LINC01481, PLOD1, ENSG00000241114, ACSS2, S100PBP, TRBV5-5, ENSG00000243022, ENSG00000253605, NRSN2-AS1, MFNG, ALKBH3, RPL21P56, SNORA38, ZNF358, SLC44A3-AS1, LINC01774, PCDH18, DMC1,
ABHD15, WWP2, C8orf90, RN7SL849P, ICE2P2, OR6K2, ENSG00000223544, CRYBB2, GNG10, SLC35D2, ATP2A1-AS1, ENSG00000269749, HOXD3, TPM2, NRSN2, ENSG00000230061, AKT1, SELENOV, AC011131.1, ENSG00000279230, LINC01195, TCEAL5, CTU2, SEMA3B, ENSG00000273004,
CLDN18, SLC7A1, LCA5, SNORA8, AL109976.1, SIGLEC5, CNTNAP4, BX284656.2, RN7SL471P, NCOA7-AS1, BBS9, ENSG00000278877, C1QTNF12, PLCXD1, AC023302.1, CHL1, TAFA3, OR51B4, LEMD1-AS1, ENSG00000274709, LINC01307, CAPN14, RET, NT5C3A, TMEM144,
PPP1R1B, SLC1A4, KRT14, PTP4A3, IQSEC3-AS3, GTF2H4, AGPS, GMDS, DEDD, AQP4-AS1, ENSG00000247381, LBP, ENSG00000274481, ENSG00000241907, ENSG00000274310, CPA4, PCSK1N, LINC02596, MTSS1, ENSG00000248461, PHF19, KIF5A, VSTM2A, MYCBP2, ZNF687,
RNU4-43P, MOCOS, OR56B1, MIR129-2, AC007861.2, TRMT6, CD48, SERPINB2, AC074011.1, ENSG00000279222, GREB1L-DT, LINC01116, DNAJC13, ENSG00000278151, RN7SL843P, ENSG00000235993, AC124276.1, KRT8, YIF1B, LOC124900453, CCT6P2, FKBP10, SLC25A29, HPR, AC073314.1,
DUOXA1, CREM, LINC02108, DHFR2, DNASE2, DDX51, LINC01249, GABRA4, CIMIP1, PRPF40A, AC005544.2, OR10J5, RIC3, RNU6-1318P, ZNF251, ENSG00000267402, TRIM44, ATP11A, AC113146.1, DST, VPS26C, ENSG00000251518, WDFY3-AS1, LOC100421808, POP7,
DMXL1, RDM1, ATP13A4, ENSG00000280229, RPS4XP4, ZNF695, PAXBP1, CDA, ENSG00000272192, ENSG00000228238, ENSG00000253623, ENSG00000273750, ZCWPW1, DHDDS, LOC124900185, SLC18A2-AS1, ENSG00000236478, GLULP6, FAM234A, CRYBA2, ENSG00000221031, ENSG00000233963, MOK, LOC128071543, POU2F3,
LOC100422519, SH3BP4, HYAL3, SLC35A3, TNFRSF10B-AS1, ZNF462, RCN1, HAPLN2, CDK17, AP001453.1, RN7SKP91, SLC25A37, YKT6, MIR128-1, MUC12, SPG21, MIR137HG, COL14A1, LOC100506235, RNU6-118P, AC026355.3, H2AC10P, OPLAH, LINC02360, WDR45B,
CPLANE1, GNE, IGHG3, AC009970.1, AC068987.2, PLAU, RNF152, SPOCD1, ZBTB10, BOLA3P4, RGS6, HCK, COL25A1-DT, MIR3936HG, RNA5SP486, NUDT2, ENSG00000252410, AL162400.2, AC078909.2, DCD, LOC101060119, ENSG00000250651, ABCD3, MYOM2, CCNB3P1,
HNRNPA1P6, RNU6-1181P, LY6G6D, INSRR, RNU6-1105P, ENSG00000259970, EML6, ENSG00000276496, HOXA10-AS, RNU11-6P, FOS, IGHVII-60-1, CBX4, AC093010.2, ADAM6, SLC2A4RG, ENSG00000230328, TGFB1I1, ADPGK, ENSG00000263787, ENSG00000277162, VDAC1P13, AC124784.1, ENSG00000223813, ENSG00000267265,
TRAJ60, H2AC17, SETD1A, PROM1, ENSG00000238063, ATP6V0A4, CDH3, TBX2, AL352979.2, ARF3, XPO5, CFAP298, AC087521.3, ABCC10, TRIM17, ENSG00000251296, EID2, MIER2, ENDOV, RPL23AP5, AP4E1, ENSG00000230789, MT-TY, LOC124904882, FBXO15,
ENSG00000234706, ENSG00000236333, ENSG00000255427, KF456478.1, HIKESHI, SLC1A5, NIBAN1, OR6K3, CKB, CBY2, ENSG00000204055, TULP1, SLC2A9, MRC2, AC073023.1, CYP2A7, AC113355.1, KLK1, PARVB, ANKRD33BP1, LINC01273, RN7SL698P, ZFYVE19, SPCS2, MKKS,
SIGLEC14, AC011287.2, NFIB-AS1, COBL, AC112907.1, ZPR1, ENSG00000254246, TMC2, LOC124904695, CLDN24, EPPIN, ENSG00000228917, AL050343.2, ENSG00000235045, SULT1B1, NETO1, RNU6-1027P, ENSG00000205488, ENSG00000224713, MIR6165, METTL25B, ENSG00000274798, EIF2D, UBE2E2, TMEM45B,
IGKV1-12, ENSG00000214192, PRELID3BP5, CKAP2L, KCTD16, RNU5D-1, ZYX, IL33R, KBTBD11-AS1, RPL7P51, FAM241B, MTCO1P7, DUSP15, UBL4A, CD200R1, ENSG00000278020, TMEM238, SLC6A14P3, KIF6, TET3, KCNH7-AS1, AC010387.1, NF2, P2RY12, CD300LG,
BNIP3, HLA-DQB1, PPT2, ENSG00000256581, IL20RB, TDRP, ADORA2B, XYLT1, LINC00996, YIPF4, TOPBP1, ENSG00000259430, MIR5000, ENSG00000230284, TMEM184A, ARHGEF28P1, AP1M1, PRB2, MYO1B-AS1, AC108868.2, ENSG00000280148, PRP4K, ZSCAN31, ZBTB8B, HLA-DQB2,
CEROX1, ENSG00000278945, F11R, IMPACT, AC114956.1, C10orf88B, ABHD14A-ACY1, PYROXD1, YIPF2, FGFBP2, RN7SL36P, PLEKHH2, MIR656, SHD, SLIT3, TNFSF10, KRT19P2, RN7SL96P, CELF1, PRKAR1A, AC078929.1, TSLP, ITGA1, NCDN, GAMT,
TMEM178B, ZBTB17, LINC02593, LINC01140, RPL23AP21, LINC01654, RPL5P10, ENSG00000268267, PPFIA1, ENSG00000235015, KNG1, AC026770.1, NPHS1, ENSG00000280304, OR7E46P, PRSS3, TSPAN9-IT1, CDYL2, RPL4P2, ENSG00000260093, AC079015.1, LBH, B3GAT1-DT, ZPBP2, LGALS3BP,
ENSG00000237753, GBGT1, RUNX3, GBX1, BCRP2, ENSG00000231808, SLC22A9, SLC46A2, GRIA3, ENSG00000230918, ENSG00000280276, NOTUM, BPESC1, NOL4L-AS1, IGHD3-10, MANSC1, PCDH10-DT, NOL10, RPS7, AVPR1B-DT, AP006295.1, MKNK2, RPL7AP33, ACTR3C, ENSG00000266923,
XAGE-4, ENSG00000236596, MT-TD, SGMS2, DEFT1P, SCRT1, POLG, TSC1, ANKRD30B, LDHAL6B, ADRA2C, ENSG00000243993, SLX4IP, AC004233.1, FXN, RAPGEF2, AC092611.2, ENSG00000279901, SRRM3, FBXO5, TRPC2, AP003354.2, ENSG00000214199, ENSG00000250099, ADRA1D,
TIGAR, RNF111, AC027243.2, ENSG00000249412, RNA5SP185, ST14, ENSG00000255872, ENSG00000279113, IGLVI-42, AC079248.1, ENSG00000234548, GPR35, SLC41A2, AL645608.2, SMG1P1, CREG1, ENSG00000280530, AP000317.1, DNAAF9, HMGN2P26, ENSG00000248764, AL121885.3, MYOCOS, SLFN13, GNGT1,
ENSG00000254151, ENSG00000279314, ENSG00000239622, RPL35P9, AC069023.1, AKAP1-DT, ENSG00000279876, ENSG00000223774, HTR1D, ENSG00000188801, INHBE, STARD6, RNU1-63P, AC068418.1, BTC, BRPF1, BLACAT1, AC010207.1, CTNND2, YPEL4, LINC01391, EGFLAM-AS5, ADAMTS15, MGC27382, STPG1,
RN7SKP252, TSPOAP1-AS1, TMOD1, MTF1, BRD1, FALEC, LASP1, ZNF581, CRTC1P1, PENK-AS1, RPS6KA1, AC106738.1, UBE2E3, ETV3, BAHD1, AC093281.1, GET1P1, ENSG00000273025, DMTN, SAR1A, ZBTB3, RPP38-DT, ABHD14B, LOC124903523, ABCC1,
ENSG00000239801, THRAP3, RUNX2, ASGR1, ENSG00000224948, CDK1, ENSG00000276229, C4BPA, SYNGR2, RPL7P50, ENSG00000233494, PRNCR1, ENSG00000271474, ZFP36L2, DPY19L2P3, SMC4, EFCAB6, SFMBT1, ITIH2, ITGA3, PTGER4, ENSG00000249820, RPS7P9, KRT8P7, AC018755.4,
GDAP1L1, LY75-CD302, ENSG00000233529, LBX1-AS1, LINC02138, NCOA5LP, RN7SL521P, SMG7, PRKAR2B, LOC124907880, CHRNA3, ENSG00000244247, CCNL2, FPGT-TNNI3K, AC092354.1, DYNC1LI2, PPIAP69, RXRA, TMEM176A, RNU1-114P, LINC02538, EEF1A1P23, SLC35E4, CACNA1E, C2CD4B,
EXOSC8, STPG3-AS1, TNS1, LINC01495, NUDT4, MTHFD2P1, CCDC88A, KRT9, STOML2, FLT3, MSL3P1, AC025465.1, GOLGA4, ENSG00000270680, SAXO6, Z99943.1, SLC38A8, FAM168A, SLC16A4, KRI1, MTND6P21, ZNF618, CCDC178, AUP1, MIR4727,
DMAC2L, SMC1B, RNU6-1039P, LOC101928107, AC090948.2, LGI1, TRDJ2, RIGI, ENSG00000273537, LACRT, ANKRD1, SULT4A1, ENSG00000256271, RNU7-75P, ZFHX3-AS1, MIR367, TPPP, DIRC3, FBXO17, SIAH2, MAP7D2, MOCS1, GSTZ1, ZNF276, LINC01350,
FZD1, RXFP3, LINC01960, FAM90A10P, FGD5-AS1, TMPO-AS1, DCT, NRBP1, VAV3, TTC31, KNTC1, RNA5SP457, TRIM43CP, IGSF5, TANGO2, SF3B4, NVL, ENSG00000250576, AL035404.2, ROPN1B, VSNL1, NPAS2, CEP250, ACSM3, RAB39A,
FKBP4, LRRC73, ENSG00000263682, TRAJ19, MIR1470, GAS6, ENSG00000246627, ACVR2B, RPL7AP82, ENSG00000249421, TOP2B, NFXL1, FAM171A2, ENSG00000260338, ENSG00000248515, ENSG00000234323, AP001266.1, NFKBIL1, CCDC30, LOC112268410, ENSG00000225463, BSN-DT, ENSG00000227004, ENSG00000245750, CATSPERD,
JMJD4P1, ENSG00000230865, WDFY1, CD8B2, PIP5K1A, RPL34P4, ENSG00000264659, HK3, LOC105370670, NOCT, LINC00316, ENSG00000241098, ITPR2, GABRP, PRTN3, RPS15AP29, ZNF512B, LINC01097, ENSG00000248587, RPL21P119, PRRC2B, ABI3BP, MIR149, HTR3E, ENSG00000240875,
AP003119.1, ENSG00000235166, DSCR10, COL12A1, SERPINI1, ARHGEF38, LINC01471, IQCE, CC2D1B, ENSG00000227203, ENSG00000280284, STAP2, CD46, SPATA8-AS1, KRT2, LMO7, AC007406.1, AC019131.1, RNA5SP393, MFN2, ENSG00000250048, MIR8086, ENSG00000226977, SLC39A8, LOC101928499,
ODF2L, ENSG00000230562, RPL4, RNU6-1028P, ENSG00000125514, AC106795.3, HOOK1, PATL2, TMEM41B, LACTB, LRRC77P, SCAMP1, ZNF248, SBNO1, AL032821.1, IGLV2-28, CCL4L2, INPP5F, PLD5, RGS9BP, ENSG00000259799, DEFA5, ENSG00000256825, RN7SL393P, EEF1A1P17,
PRR5, ENSG00000248949, AC097381.3, HTRA2, PPT1, ENSG00000232296, APOO, MLF1-DT, SPPL2C, ENSG00000231650, RGMB-AS1, TCF7L2, ENSG00000275906, TLX2, AC024559.1, LINC00682, ENSG00000236908, ENSG00000270188, EFNA4, TTC39C-AS1, PRKAR1B, ENSG00000227135, ZFR, AC004147.1, AP001363.2,
REV1, EPN3, PTGES, CXCL2, NAIP, AAR2, ABCB9, RPL28, STX16, AC092611.3, KANSL1L, LINC02217, ZNF226, BCYRN1, LOC101929073, MLYCD, PTPRN, RNA5SP109, IQANK1, LEFTY1, AL449423.1, TRAJ13, LOC101929305, OR4B2P, AKAP5,
NSUN2, CAP1, ENSG00000260776, ENSG00000264216, ANKRD36, PTMA, MAGEL2, PEX14, KATNAL2, SULF2, ENSG00000257582, ENSG00000248126, LDLR, PPP1R17, RETREG2, AC005224.1, PAPSS1, FAM168B, LOC100129734, DAAM2, METTL16, AL136131.3, ZDHHC8, RNA5SP157, LINC00850,
RNU6-294P, SCIN, ENSG00000235848, RNA5SP233, APOBEC3H, TRMT44, SRPK2, CFAP299, ENSG00000251661, ENSG00000187952, IGFBP6, OSR1, C3P1, PLCH2, GJB2, ITGAV, SMC4P1, MIR8056, SLC1A1, ENSG00000213279, ENSG00000273571, OSBPL7, ENSG00000231881, RNU1-151P, PCYOX1L,
LOC124904154, FGF7, CYTH1, MVB12B, AC114814.1, CORO1A, ZBTB11-AS1, KLK11, AC008705.2, LOC100131441, ENSG00000235924, AC018553.2, AL662797.1, POLD1, CCDC194, ADARB2-AS1, GAB3, ENSG00000231700, ENSG00000251586, ADAM33, ETS2, ENSG00000250538, TAC1, RPS2P48, EED,
KRT222, MAPK8IP1, PRDM5, CBLN1, FIGNL2-DT, ENSG00000239569, C6orf89, RNA5S17, TMEM229B, PRKCD, TRAPPC11, OSTN, FAM217B, TRIM25, GINS1, SEC22B, ENSG00000279658, AL157888.1, RTN4RL1, SSR3, PAQR5, PPRC1, ENSG00000234233, URAHP, ENSG00000257830,
RNU6-247P, ENSG00000278830, Z82217.1, ARL8B, REPS2, RNU6-662P, ENSG00000270896, HBE1, SNORD99, ENSG00000267417, SAP18P1, AC009965.1, ENSG00000279852, RNU4ATAC17P, ENSG00000271216, ZFP69, AC084082.1, GALNT7, AC022509.3, SLC24A4, C11orf86, GNAQ, ENSG00000223612, CDCA2, CD300LF,
OR7E130P, AC094105.1, RPP14, PRTG, IL17RC, LARP7P1, ODC1, AQP6, ENSG00000219298, MTCYBP10, ENSG00000236307, NPAS1, AL161908.2, RN7SKP54, LINC01981, CYP2B7P, PROS1, BORA, LINC02817, REEP2, TRAK1, ENSG00000223908, COLEC12, LOC100419045, BMP4,
NSUN6, HEBP2, NPW, JADE3, ADCY2, GFOD1, TSACC, AC010857.1, LOH12CR2, SKAP1, DEFA1B, AC079305.3, CTXND1, SAT1, UNC93B1, ZNF678, LRRC63, SLC26A6, FGGY, OR6B3, RANGRF, ABCA4, ABCG8, SSTR5, TMEM156,
ASPRV1, MKRN2OS, SH3GL1, MIR6841, RNA5SP415, AMIGO2, SUGT1P3, ZNF575, MATR3, VDAC3, MIS12, AC018645.3, TK2, HNRNPA3, AC091891.1, ENSG00000259003, EIF2AK3, RN7SKP112, AL445430.2, NBEAP2, MCUB, ENSG00000272259, ENSG00000234907, GUCY2D, CELF2-AS2,
ENSG00000279775, ARPC2, LINC01276, PADI4, AL355112.1, CCR6, AC027702.1, MIR5588, TSPAN9, AC015712.7, DALRD3, NCF4-AS1, PKM, AP3S2, LINC02104, CNTD1, LOC105379196, GSX2, ENSG00000283479, MIR662, AC243585.2, GPR160, SLC25A36, COPG1, RNU6-1007P,
GRIPAP1, LRRC42, LINC01718, PSMD11, ODAD1, AC113391.1, CD83P1, ACBD7, LRRC52, ZNF512, ENSG00000231699, RN7SKP60, ENSG00000182814, AC087164.1, RAMP2-AS1, SPAG5, MIR5002, SIPA1L1-AS1, AC021594.1, KHDRBS3, MCEMP1, HOXC6, ZSCAN16-AS1, ENSG00000237380, MYG1,
NBPF11, TTLL10, ENSG00000253535, HSPE1P26, AC084262.1, KIF21A, ADCK2, CFAP52, KDM5A, AL353708.3, SEC11A, DISP1, NCBP2-AS1, RN7SL201P, ENSG00000232161, NRP2, HMOX1, RPL7P23, KRTAP5-AS1, ENSG00000223745, STMN3, TEX261, AC079896.1, MIR4540, LINC03023,
NAT10, MACIR, SLC6A15, LGI4, GLB1L3, HOXD13, TIPARP, AC113615.1, MEIS3, CFAP77, AHDC1, MUC16, SEL1L2, DONSON, LZTS3, ENSG00000282697, SEPHS1P6, FLVCR1-DT, MIR580, AL596087.3, KBTBD11-OT1, QDPR, TMEM87A, EMSY, CPSF1,
ENSG00000258446, SLC38A3, PANK1-AS1, ZBED5-AS1, NEUROG2-AS1, ENSG00000231933, APP-DT, AC092800.1, GHR, GXYLT1, ENSG00000258590, ENSG00000229590, ENSG00000248987, MARK2P19, MORN5, FOXR1, ENSG00000228274, PRR23E, LINC01619, SV2A, PARP6, VAX2, TRIML1, ENSG00000248288, LRRC53,
KRTAP10-7, MLEC, WDR87, SNRPF, NFYB, DCK, ATXN2, CDKL2, CRACDL, ZBTB7C-AS2, RPS10P8, LINC02784, AL139350.1, LIG1, ZNF568, LOX, CABLES1, TRIB3, LPAR3, ENSG00000250906, RPS7P1, AC027644.3, SH2D4A, ENSG00000251273, CDC16,
TBC1D30, RNA5SP377, TMEM37, TBCD, TMX4, RIN1, RPL17P30, FBXW8, SLC25A3P1, HLA-DRA, MIR4277, AL121987.1, IGKV3-11, AL021026.1, LINC02724, GS1-279B7.1, AC020922.4, MIR1537, ZSCAN21, PPP1R11, DUSP5, ITIH3, ARX, RNA5SP77, RNU11,
RNU6-410P, IFT38, NR4A1, HMGCL, ENSG00000237842, SGTB, ENSG00000278995, LINC02139, EPHA6, ENSG00000264031, ENSG00000233040, CAPN2, AL079343.1, ENSG00000279655, PKIG, BRPF3, PRDM16-DT, AC003986.1, TWIST1, AL133387.2, EIF4A2, RIMS3, NXPH2, SRM, ENSG00000230690,
TAF10, RNU5E-6P, IGLVIV-53, LRBA, POLR2D, DEPDC1-AS1, CHST1, RAP2CP1, SGIP1, PKHD1L1, CDH17, ANO8, ATP5MJ, AC012065.4, TLK1, IL15RA, PCYT2, PITX2, ZNF586, SEMA3F-AS1, VPS37D, GTF3C2-AS1, RPL7P3, ENSG00000280059, ABCC5,
NKX1-1, MMP26, MTCO3P39, OR7E162P, AC126768.1, ENSG00000217776, AC022613.2, KRT73-AS1, OR7E14P, ABI3, GUSBP5, ENSG00000270394, ENSG00000219262, PTCH2, ENSG00000204194, SETD5, SFMBT2, UBE2G1, AC005828.4, SDHAP3, LTBP3, ENSG00000273784, NAA30, THOC6, CDK5RAP3,
ACVR1B, C11orf52, NOP14, TMEM30CP, HMGXB3, MIR6508, ENSG00000233098, ENSG00000213236, ENSG00000232983, TJP2, VCAN, RIOK2, PRICKLE2-AS3, SEPTIN7, MTND4P21, ENSG00000237964, TREML4, SELP, AL355376.1, CATIP-AS1, USP44, AC009237.15, MAN1B1, SPOCK3, TMEM132B,
ELOVL7, LINC01159, MIR216A, BAIAP2-DT, COMMD5, DHRS9, RN7SKP192, LINC00311, TTC3, RGS13, AC008115.2, LOC124900536, ENSG00000280303, TENT4A, ADAMTS19, INTS6, ENSG00000224352, PAIP1, ENSG00000259874, ELP1, AL050403.2, NELFA, TERC, AL049775.2, ENSG00000265690,
GLDC, DPCD, SNF8, AC015849.2, ENO3, TAF1, TINAGL1, R3HDM2-DT, EPHA8, ZBED2, SLC12A4, LYAR, MYBPH, ENSG00000228289, ENSG00000231243, UBE2J1, RIPOR3-AS1, TCP10L3, TMEM171, ENSG00000244541, IGSF21, LINC02171, ENSG00000243498, ENSG00000273654, ENSG00000261821,
LINC00479, ERI1, RNU6-8, KRT77, SRSF4, SP100, SESN1, MAML2, ENSG00000256196, FAM78A, LOC101927822, BOD1L1, ENSG00000228918, AC010997.3, BTN1A1, TECTA, FIMP1, ELK4, AC004080.4, EDIL3, RBFOX3, GSTA5, PCNT, ENSG00000263366, NRIP2,
SMUG1-AS1, LINC02609, ENSG00000226340, RNU6ATAC12P, AC005912.2, AP006621.1, ENSG00000278275, EYS, DDX39B, BROX, TCTN3, LINC01494, ENSG00000230964, AGO3, ENSG00000237004, CR2, LBHD2, DARS1-AS1, AC048387.1, AC096558.2, CPNE4, ENSG00000178660, AP001476.3, ZFTA, MAN1B1-DT,
LOC100421387, LEKR1, YAP1-DT, FBXO6, AL161757.2, TMEM59, ZNF280C, TPM4, PPP1R14A, TMEM145, EIF1AD, RO60, NPHP1, LINC02279, ENSG00000235665, PTGIS, LSS, AC012313.7, ENSG00000223299, RXRG, CCAT2, ENSG00000238231, RNU6-283P, ENSG00000274173, NUP188,
MIR552, TAGLN3, AC093864.1, ENSG00000281501, AC023794.6, VRK2, PANK3, RNU7-195P, ENSG00000260762, LOC124903387, ITGB5, SLC25A33, ZFP3-DT, SHC2, ENSG00000236648, RNU2-11P, KCNIP1-AS1, PFKFB3, ELOVL4, ADAMTS20, RN7SL446P, SPARCL1, PODXL2, CCDC192, LINC02054,
ENSG00000235013, GRPEL2, MT1M, ZSCAN23, NT5C, FSTL5-AS1, ETV7, POGLUT2, ZRANB2, PRELID2, PRDX1, ZNF281, LINC00469, ENSG00000261420, SNORD51, VPS35, ENSG00000225940, ENSG00000274471, ENSG00000229612, MS4A18, KCNK15, GLMN, LOC124900560, ENSG00000250238, AC068880.3,
AC010163.1, ENSG00000245552, LRRC15, WDFY3-AS2, ZNF639, BMP1, BRAP, SECISBP2, BX322559.1, RNU2-32P, LINC01614, ENSG00000172148, CRPPA, MIGA2, LINC01750, TTC8, APCDD1, SAYSD1, HSPA5-DT, AC010776.2, DDX39B-AS1, RPS6KA4, ELSPBP1, EPS8L1, ENSG00000228848,
RPL9P18, RN7SL575P, ENSG00000229970, NSUN4, LINC02790, CCNT2, AL133372.2, ABHD14A, AL132801.1, LINC01451, AKAP11, LINC01737, LOC112268252, TMEM200B, PEBP4, DGKG, REST, HECW1-IT1, ENSG00000266950, UGT2B10, SPATS1, CLIC6, ST3GAL5, ENSG00000267014, RPS6KL1,
ENSG00000249372, USF1, XPR1, UBAC1, TRPC3, KRT83, AC078802.1, FAM227B, PLEKHG5, ENSG00000197376, ENSG00000280175, ENSG00000256417, ORM1, ACVR1, ENSG00000234397, ENSG00000264176, LY86-AS1, CFAP43, MATCAP2, IGFBP1, AC243829.1, CORO2B, CDC50B, LOC105372068, ENSG00000234352,
ENSG00000182621, RPL17P43, PPAN-P2RY11, ENSG00000201395, CERCAM, ENSG00000232505, AL450468.2, CLCN2, CLXN, ITM2B, ENSG00000270870, MCCD1P1, LINC02550, ENSG00000261448, FGF3, HOXC13-AS, SSU72, NSD3, AC036222.2, IPO7, WIPI1, AC067960.1, DEGS2, LANCL1, ZNF446,
FASTKD4, RPS2P11, ENSG00000226664, LOC400036, CYP4F3, LINC01117, AL008638.4, RASSF1, MOCS2, RNA5SP48, IST1, GRAMD4, MACROD2, RNF212-DT, KCNK16, PTH2, MAMLD1, RNA5SP167, ENSG00000224252, RASGRP4, AC241644.3, OR2L5, ENSG00000213045, PDCL3, NGRNP4,
SMARCE1P3, ENSG00000215198, ENSG00000228167, FZD2, RN7SL160P, THAP3P1, COPZ1, RD3L, TRBJ2-2P, MUC5B, ENSG00000259334, GRAMD2A, FMC1-LUC7L2, AC007639.1, ENSG00000258777, RPS3AP8, SCARNA2, EEF1AKMT1, MAP4K5, RPL19P6, AC073052.2, SLC9A9-AS1, CBR1, EIF4A3, TBC1D10B,
AC118553.1, ENSG00000224260, PTPRT-AS1, CERS2, AC245187.2, UPP2, ENSG00000233542, ENSG00000267634, MIR7154, RNU6-647P, ENSG00000259905, ENSG00000237352, ENSG00000254270, ENSG00000213981, AC008808.2, GALC, OR4F14P, CBLN3, AC091544.2, AC135371.1, COL6A6, GIT2, AEBP1, ENSG00000257137, CATSPERE,
MIR3181, KRTAP5-14P, MEPE, CDH18, AL691482.3, STEAP1B-AS1, RNU6-1284P, NAV2, GAB2, CLEC1B, MAN2C1, LOC124903931, TRIB1, GAS7, LINC00869, AC007249.1, PIGX, H2AZ2, GPRC5A, PSMD14-DT, ENSG00000276771, FLRT2-AS1, ENSG00000223935, SMIM14-DT, HCLS1,
RBM34, ACSS3, ENSG00000122043, FBXO39, CBR4, FRS3, FAM163B, ENSG00000253720, AL592295.4, THAP4, DNAH9, ZNF516, ENSG00000165121, ENSG00000227018, RAD9A, KIAA0930, MIR4278, CAND1, AKAP12, SLBP, PGM5P3-AS1, ICAM4-AS1, RNU6-578P, ENSG00000279218, ENSG00000215367,
RPS15AP30, ENSG00000249829, ENSG00000243479, LILRB1, ENSG00000265750, EP300-AS1, LAD1, MEOX2, ENSG00000236380, ENSG00000106540, ENTPD3-AS1, RNA5SP304, TNKS2-DT, ZBTB37, OSGEPL1-AS1, SLX4, USP53, AC109471.1, DAP3, ENSG00000146521, MRGPRX5P, LTAP1, CCDC152, TMEM26, AJ011931.1,
MTCH2P1, ENSG00000260641, HYMAI, AL031432.1, PCBP4, WRNIP1, ENSG00000255045, MIR942, IGHD4-4, APOBEC3B-AS1, SMAD7, AC025437.3, FEZ2, C4orf33, ZNF141, ENSG00000280438, SYVN1, AKAP2, SYNE1-AS1, CCNL1, OSTF1, SUMO1, CCDC190, AC109347.2, SPAG8,
NAV3, RPL10P8, CD34, ENSG00000245468, SMCO2, RN7SL444P, LINC01856, AL121944.1, ART5, LOC101929488, NSMCE2, LINC01810, ENSG00000229766, MIR548H2, COMMD1, AC011484.1, LGALS8, ENSG00000230330, ENSG00000234192, MIR3622B, GATD1, SOSTDC1, AC053503.5, GUCY1B1, ENSG00000215464,
MORN4, MCRIP2, ENSG00000224277, MSI2, FMO9P, JAKMIP2-AS1, NDC80, ENSG00000233830, NEK7, NPIPB8, TGFBR2, ENSG00000236152, AHCYL1, OR8J2, ENSG00000279075, H2AC20, RN7SL147P, CAMK2B, ENSG00000275386, MIR629, RP9, SUB1, CHL1-AS1, STMN4, AC069209.1,
RPL7, ENSG00000250027, ANP32A, PCYT1A, RNVU1-3, AC022447.2, PTPRB, CLSTN2, AC093821.1, TAAR4P, RTL10, ENSG00000254842, ENSG00000149557, AC023403.1, AC108134.2, GOLM2, AC064836.3, ENSG00000239112, DAAM1, RHBDD3, ENSG00000248117, ELMOD2, DOCK5, THAP12P5, AP000894.3,
GLYATL2, KPRP, TEX26-AS1, AC015912.3, ENSG00000227946, ERMN, LIFR, SLAMF1, AL355095.1, CLCNKA, TRIM27, ENSG00000241572, GNL3LP1, INTS9, MAP4K2, NCOA1, TRBJ2-6, TFAP2E, ENSG00000268669, ENSG00000188002, RNU6-276P, AKAP10, TRIM2, LINC02093, PRR36,
SYNGR1, ENSG00000249692, AC100848.1, GPR39, RNU6-469P, KYNU, FILIP1L, LOC105373974, ENSG00000279599, AC060234.3, PSMB3, AC068790.2, LINC02223, NOL4, NPB, SETD4, HACL2, CDKN1A, ENSG00000255050, LEPR, PDCD6, DCAF7, SNX29, FANCI, TICRR,
NR3C1, TRAJ57, H3C12, LOC105379342, MRPL41, ATP13A2, LIN28B-AS1, STK32C, ENSG00000283138, BRD2, ENSG00000248999, PAN3, DLX6, TTLL9, EMP3, SLAMF7, ATP6V0E2-AS1, ELK3, ENSG00000225407, KANK3, RABGGTB, LOC441179, LHFPL4, AAK1, MTAP
